Gene set: Hepatitis D Infection
Species: Homo sapiens
Database: Enrichr library DisGeNET
Set type: genes associated with a disease
Resource: https://www.disgenet.org

Genes (49):
CHP1, ERVK-11, CD9, IFNA13, PAEP, CXCL11, MYC, IFNA1, EPHA3, EIF2AK2, YY1, ERVK-19, IFNG, IFNA2, DLL1, IL10, TICAM2, ADARB1, ERVW-1, CLU, ZNRD2, SLCO6A1, SLC10A1, IFNL3, PKLR,
PCNA, TMED2, LINC01194, IFI27, GPT, ADAR, GSTK1, PDIK1L, TPPP, SOAT1, TMED7-TICAM2, FLT4, ERVK-6, VDR, DCTN6, PRSS3, PSMB6, NUP98, PKD2L1, TMED7, TNFSF14, NRSN1, PSMD9, ERVK-9
